PGBD2 (Homo sapiens): relations recorded in curated interaction databases

PGBD2 interacts with FAXC (BioGRID) [PMID 33961781]; FTL (BioGRID) [PMID 33961781]; PGBD1 (IntAct/BioGRID) [PMID 28514442, 33961781].